# KEGG_MEDICUS_REFERENCE_AUTOPHAGOSOME_LYSOSOME_FUSION_SNARE

Organism: Homo sapiens
Source: MSigDB 2026.2.Hs, KEGG MEDICUS pathways

Pathway Definition from KEGG: RAB7A+EPG5 == VAMP8 == SNAP29 == STX17. Autophagosome-lysosome fusion (SNARE). Pathway ID: N02022. Pathway type: Reference. Pathway class: nt06550 Lysosome biogenesis.

Members (5):
VAMP8, SNAP29, RAB7A, EPG5, STX17

Exact source: N02022
